# beta-aspartyl-peptidase activity

Organism: Gallus gallus
Source: Gene Ontology annotations
Aspect: molecular function
Evidence codes: IBA biological aspect of ancestor; IEA electronic annotation

Catalysis of the cleavage of a beta-linked aspartic residue from the N-terminus of a polypeptide.

Genes annotated directly (1):
- ASRGL1 (asparaginase like 1): enables, IEA; IBA

Identifier: GO:0008798
Parent terms: is a omega peptidase activity; is a threonine-type peptidase activity
